Transcription factor: ZSCAN1 (zinc finger and SCAN domain containing 1)
Species: Homo sapiens
Database: ChEA3 tissue library, urinary
Content: genes co-expressed with the factor in samples of this tissue

Co-expressed genes (300):
PAX2, REC8, AGER, PABPN1, HOXB5, B4GALNT4, HOXD9, C20orf96, FGF17, PTOV1, MIB2, ATAT1, PLPPR3, HOXC6, UNCX, UBALD1, PLA2G4B, SCX, BGLAP, PRSS50, COL9A2, FBN3, PRRT2, ARHGAP33, PCBP4,
MAGED4B, HOXC5, PTMS, MDK, DMPK, MMP23B, ANO8, AKAP8L, CDH24, CTD-2521M24.13, SLC22A17, SIX5, TSPOAP1, COL13A1, SOCS5P2, RP11-213G2.5, GPR173, MEX3A, CNTFR, MATCAP1, PCED1A, HEXD, AC009336.19, CRTC1, IP6K2,
HOXD10, IZUMO4, EVL, PRR36, LPAR2, AL513523.1, AL513523.2, PIANP, TRPM5, SSBP3, GABBR1, ECEL1, C1QTNF4, ELAVL4, RP11-231C14.4, NOVA1, OR51A3P, ZSCAN18, CDK10, HOXC8, NUP58P1, EYA1, CCDC154, SHC2, EGFL8,
DLG4, RHPN1, H2BW2, SSBP4, HOXD4, RP11-129O7.2, MEF2B, HOXC9, FO538757.1, TMEM178A, NNAT, UPF3A, ST8SIA2, SPPL2B, LUC7L3, USP42, SYNGAP1, COL9A1, HOXA5, CASP9, YJU2B, BRSK1, DTX3, SHISA8, HOXC4,
NPIPB11, COL26A1, SPSB3, SIX2, RTL5, PLEKHG2, RP11-407N8.4, KCNN1, OR6V1, SHD, SOBP, WASH3P, SRF, OR51A7, TNFRSF25, RP11-631M6.2, NR2F1, EFS, NAB2, SCNN1D, PACS2, GNB3, WASH2P, LRRIQ1, ATG4B,
HOXB6, CLASRP, SMARCD3, SEMA6C, LUC7L, DDAH2, GTF2IRD1, NPIPP1, ATXN7L2, IL11RA, MRPS21P7, NPAS4, CTXN1, JUND, TEAD2, COL2A1, SELENOV, MEOX1, EBF4, SEPTIN6, IQCN, ADGRL1, ATN1, HOXC10, RRP7BP,
FAM156B, ST6GALNAC4P1, ROR2, MPHOSPH8, CTC-563A5.4, PCDHGC3, LRCH4, OR52R1, HOXA4, MSI1, CYTH2, C1QTNF12, FTH1P6, ERF, MAP2K7, ULK1, PI4KAP2, COL11A2, RP11-248J23.5, NCAPGP1, FOSL1P1, UBXN11, TRABD2B, LCAT, CDH20,
DYNC2I1, ADAMTS10, MFAP2, RP11-261B23.2, GIGYF1, RP11-1212A22.4, TTC28, LYPD1, PLEKHG4B, RP11-57G22.1, RP11-129I12.3, SLIT1, EMID1, PNKP, CHRNA7, DENND6B, CCDC74B, ZNF827, TCF7L1, RPS15AP6, C2CD4C, RTF1, FIZ1, DISP3, HOXA3,
ETV4, KCNH2, DNM1, RP11-524C21.1, CPXM1, CROCC, CFAP251, TSC2, DMRT3, TRDN, WASH7P, CTD-3018O17.5, PPP1R12C, ELOBP4, AC005776.1, PHF1, NPIPA7, CEACAM19, ZNF517, SNRNP70, AC139712.2, ANKRD11, ADM5, CACNB1, PI4KAP1,
TGIF2, CES5AP1, NLGN2, CDK3, ARGLU1, MYO15B, TCF25, NPIPA1, PDE6B, GDNF, CHRNA1, NSUN5P2, LRRC4B, FOXC2, UNK, ZNF362, IL3RA, MXD3, CITED1, CEP164, CCT8L1P, ITGA8, HOXA2, APBB3, RP13-608F4.5,
CDK11A, PILRB, ZMAT4, KNDC1, RP11-697E2.9, WASHC1, KMT5C, NFATC4, PNISR, CHKB, RARA, VN1R1, SMO, CH17-5A7.1, FAM193B, GGA1, ZNF385C, RP13-395E19.4, MZF1, SPACA6, LENG8, GAPDHP66, SAMD11, CENPT, RAB11B,
NTN5, RFX1, LAG3, BMPER, CCNL2, AUTS2, ZNF423, CACNB3, MAPK15, RP11-579O24.1, RPS26P11, MAMSTR, RCOR2, PDCD7, LY6H, ZNF135, WT1, CDH15, CCDC40, UPF3AP3, CTD-2369P2.12, SLC32A1, INTS15, PCGF2, TMEM100
